# SGOL1

Organism: Homo sapiens
Source: miEAA, NPInter mature

microRNAs (8):
hsa-miR-300, hsa-miR-324-3p, hsa-miR-330-3p, hsa-miR-374c-5p, hsa-miR-381-3p, hsa-miR-409-5p, hsa-miR-655-3p, hsa-miR-6835-3p
